Organism: Candida tropicalis MYA-3404
Source: Gene Ontology annotations
Aspect: molecular function
Evidence codes: IEA electronic annotation

Genes annotated directly (1):
- MOB2 (Mob2p): enables, IEA

Further genes annotated to more specific terms (1):
CTRG_03949

GO term: protein kinase activator activity
Binds to and increases the activity of a protein kinase, an enzyme which phosphorylates a protein.
Identifier: GO:0030295
Parent terms: is a kinase activator activity; is a protein kinase regulator activity
Child terms with annotated genes: protein serine/threonine kinase activator activity (1)
